Gene set: Proteins Involved in Prostate Cancer
Species: Homo sapiens
Database: Enrichr library Elsevier Pathway Collection
Set type: genes taking part in a curated pathway
Resource: http://www.transgene.ru/disease-pathways/

Genes (138):
GHRH, NCOA4, FGFR1, FOXA2, EGF, KLK3, PRKCE, GJB1, ABCC1, CDK2, IL6R, MDM2, AR, PTK2B, WNT11, TGFB1I1, GNRH1, PTGS2, TP53, ADAM9, TGFB2, HGF, CCL2, EGFR, EDN1,
BIRC5, CTNNB1, HOXB13, ILK, FKBP5, GSK3B, MMP9, STAT5A, ACP3, NKX3-1, TMPRSS2, EZH2, PTHLH, NCOA3, MSMB, MMP2, ETV1, BIN1, BCL2, VEGFA, PRLR, IL6, JAK2, IGFBP3, PCAP,
IGF1, SRC, EP300, MUC1, STAT1, PCA3, SRD5A1, CYP17A1, PAWR, TPD52, CDH1, ERG, HIF1A, CXCL12, MET, GRPR, PPARG, CD82, MYC, MAPK3, HSP90AA1, HIP1, RAF1, CYP19A1, MSR1,
SLC39A1, CDKN1B, CDKN1A, TGFBR1, EGR1, STAT3, PLAU, USP2, BAX, MAPK1, SKP2, CXCR4, RNASEL, FGFR2, KLF6, CEBPA, PRL, MTOR, CDKN2B, GDF15, FOLH1, NR3C1, HPC3, CAV1, PTEN,
ETS1, ERBB2, GRP, INS, TNK2, IGFBP5, MAD1L1, SERPINB5, APEX1, IGF2, BMI1, MXI1, MCL1, TGFB1, MMP7, CCND1, IGF1R, SPRY1, RB1, GSTP1, PTK2, LEP, PIK3CB, ZFHX3, TGFBR2,
TGFB3, VDR, BRCA2, BRCA1, TNFSF10, KLK2, CD44, AKT1, CLU, FOXM1, FGFR4, KLK4, SMAD4
